# engulfment failure by killer cell WBPhenotype:0000243

Organism: Caenorhabditis elegans
Source: WormEnrichr library RNAi Phenotypes WormBase 2018
Set type: genes associated with a phenotype

Genes (9):
apb-1, ced-1, chc-1, epn-1, ina-1, pat-2, pat-3, tat-1, vps-34
